GO term: Golgi to plasma membrane transport vesicle
Species: Saccharomyces cerevisiae S288C
Database: Gene Ontology annotations
Description: A transport vesicle that mediates transport from the Golgi to the plasma membrane, and fuses with the plasma membrane to release various cargo molecules, such as proteins or hormones, by exocytosis.
Identifier: GO:0070319
Synonyms: Golgi to plasma membrane constitutive secretory pathway transport vesicle; Golgi-plasma membrane transport vesicle
Parent terms: is a exocytic vesicle
Aspect: cellular component
Evidence codes: IDA direct assay

Genes annotated directly (1):
- CDS1 (phosphatidate cytidylyltransferase): located in, IDA PMID:2163397
